ATRN
Homo sapiens, miEAA, NPInter mature

microRNAs (3):
hsa-miR-183-3p hsa-miR-338-3p hsa-miR-488-3p
